Organism: Homo sapiens
Source: miEAA, GO Annotations indirect mature

microRNAs (158):
hsa-let-7e-5p, hsa-miR-103a-3p, hsa-miR-105-5p, hsa-miR-106a-3p, hsa-miR-106a-5p, hsa-miR-106b-3p, hsa-miR-106b-5p, hsa-miR-107, hsa-miR-10a-5p, hsa-miR-10b-5p, hsa-miR-1238-3p, hsa-miR-1250-3p, hsa-miR-1251-3p, hsa-miR-128-3p, hsa-miR-1287-5p, hsa-miR-130a-3p, hsa-miR-130a-5p, hsa-miR-130b-3p, hsa-miR-141-3p, hsa-miR-142-5p, hsa-miR-144-3p, hsa-miR-152-3p, hsa-miR-153-3p, hsa-miR-155-3p, hsa-miR-155-5p,
hsa-miR-17-3p, hsa-miR-17-5p, hsa-miR-181a-5p, hsa-miR-181b-5p, hsa-miR-181c-5p, hsa-miR-182-5p, hsa-miR-18a-5p, hsa-miR-190b-5p, hsa-miR-193a-3p, hsa-miR-193b-3p, hsa-miR-19a-3p, hsa-miR-19b-3p, hsa-miR-200a-3p, hsa-miR-200a-5p, hsa-miR-200c-3p, hsa-miR-200c-5p, hsa-miR-204-5p, hsa-miR-205-5p, hsa-miR-20a-3p, hsa-miR-20a-5p, hsa-miR-20b-5p, hsa-miR-21-3p, hsa-miR-21-5p, hsa-miR-211-5p, hsa-miR-2117,
hsa-miR-214-3p, hsa-miR-216a-5p, hsa-miR-216b-3p, hsa-miR-217-5p, hsa-miR-22-3p, hsa-miR-221-3p, hsa-miR-222-3p, hsa-miR-23a-3p, hsa-miR-23b-3p, hsa-miR-25-3p, hsa-miR-26a-1-3p, hsa-miR-26a-2-3p, hsa-miR-26a-5p, hsa-miR-26b-5p, hsa-miR-296-3p, hsa-miR-29a-3p, hsa-miR-29a-5p, hsa-miR-29b-3p, hsa-miR-29c-3p, hsa-miR-301a-3p, hsa-miR-301a-5p, hsa-miR-301b-3p, hsa-miR-302a-3p, hsa-miR-31-3p, hsa-miR-3133,
hsa-miR-3144-3p, hsa-miR-3158-3p, hsa-miR-3191-5p, hsa-miR-32-5p, hsa-miR-3201, hsa-miR-320a-3p, hsa-miR-326, hsa-miR-330-5p, hsa-miR-335-5p, hsa-miR-34a-3p, hsa-miR-3652, hsa-miR-3658, hsa-miR-3671, hsa-miR-370-5p, hsa-miR-376a-5p, hsa-miR-377-3p, hsa-miR-382-5p, hsa-miR-3938, hsa-miR-425-5p, hsa-miR-4261, hsa-miR-4272, hsa-miR-4273, hsa-miR-429, hsa-miR-4328, hsa-miR-4430,
hsa-miR-4445-5p, hsa-miR-4446-3p, hsa-miR-4496, hsa-miR-4505, hsa-miR-4653-3p, hsa-miR-4677-5p, hsa-miR-4705, hsa-miR-4755-5p, hsa-miR-4791, hsa-miR-486-5p, hsa-miR-492, hsa-miR-494-3p, hsa-miR-494-5p, hsa-miR-5006-3p, hsa-miR-5088-5p, hsa-miR-518c-3p, hsa-miR-518c-5p, hsa-miR-519a-3p, hsa-miR-519c-3p, hsa-miR-519d-3p, hsa-miR-520d-5p, hsa-miR-524-5p, hsa-miR-543, hsa-miR-548ac, hsa-miR-548as-3p,
hsa-miR-548av-3p, hsa-miR-548bb-3p, hsa-miR-548d-3p, hsa-miR-548h-3p, hsa-miR-548z, hsa-miR-552-5p, hsa-miR-5591-3p, hsa-miR-5787, hsa-miR-603, hsa-miR-607, hsa-miR-6074, hsa-miR-623, hsa-miR-638, hsa-miR-651-3p, hsa-miR-6512-5p, hsa-miR-652-5p, hsa-miR-670-3p, hsa-miR-6739-3p, hsa-miR-6764-3p, hsa-miR-6824-3p, hsa-miR-6826-5p, hsa-miR-6842-3p, hsa-miR-7156-5p, hsa-miR-718, hsa-miR-744-3p,
hsa-miR-7853-5p, hsa-miR-7856-5p, hsa-miR-8485, hsa-miR-889-5p, hsa-miR-92a-1-5p, hsa-miR-92a-3p, hsa-miR-92b-3p, hsa-miR-93-5p

microRNA set: synapse maturation (GO:0060074)
